# Hepatitis C virus subtype 2k full_polyprotein 1..3033

Organism: Homo sapiens
Source: Enrichr library Virus-Host PPI P-HIPSTer 2020
Set type: human proteins that interact, or are predicted to interact, with a virus or viral protein
Resource: http://phipster.org/

Genes (79):
ANXA11, APP, ATM, B2M, BAG3, BRCA1, CD8A, CDK2, CHRNA1, CHRNA10, CHRNB2, CSNK2A1, CTLA4, CTNNB1, CUL1, DAXX, DDX3X, DHX9, DIAPH1, EGFR, ELAVL1, EP300, ESR1, EVL, EZR,
FASLG, FN1, GRB2, GSK3B, H2AC11, H2AC18, H2AC20, H2AC4, H2AC7, H2AX, H2BC21, H4C1, HSP90AA1, HSP90AB1, HSPA4, HSPA5, IGSF9, ITGA4, LILRB1, MAP3K2, MDM2, MSN, NPM1, PHKG2, PSMD1,
PXN, RAD23B, RB1, RBL1, RBL2, SFN, SIRPB2, SPTBN1, SRC, SRPK2, STAT1, STAT3, SUMO2, TARS1, TERF1, TERF2, TP53, TRGV3, UBD, VARS1, VCAM1, VCP, VHL, YWHAB, YWHAE,
YWHAG, YWHAH, YWHAQ, YWHAZ
